Organism: Homo sapiens
Source: Harmonizome dataset GO Biological Process Annotations 2023
Set type: biological process
Association: gene-biological process associations from curated gene annotations
Measurement: association by literature curation

Genes (43):
ACTB, ATP5PB, ATP5PF, BASP1, CALM1, CALM2, CALM3, CASP5, CCDC14, CDC42, CHKB, CNP, COX6B1, DYNLL1, ERCC4, FGF9, G6PD, GLUD1, GNB4, H2BC12L, HSPA5, INA, MAOB, MAPKAP1, MBL2,
NDRG2, NDUFS3, PADI2, PLP1, POTEE, RHOA, S100A1, SEC16A, SIRT2, SUDS3, SYNGR3, SYPL2, TTBK1, YWHAE, YWHAH, YWHAQ, ZNF148, ZNF430

Gene set: substantia nigra development
The progression of the substantia nigra over time from its initial formation until its mature state. The substantia nigra is the layer of gray substance that separates the posterior parts of the cerebral peduncles (tegmentum mesencephali) from the anterior parts; it normally includes a posterior compact part with many pigmented cells (pars compacta) and an anterior reticular part whose cells contain little pigment (pars reticularis). (Gene Ontology, GO_0021762)
Link: http://amigo.geneontology.org/amigo/term/GO_0021762
